Organism: Mus musculus
Source: DIANA-TarBase v9

Targets supported by HITS-CLIP (1):
Cyba

microRNA: mmu-miR-8103
